Curated Gene Ontology annotations of one organism
Evidence codes: ISS sequence or structural similarity

mitochondrial inner membrane (cellular component, GO:0005743)
- MT-CO2 (Cytochrome c oxidase subunit 2): located in, ISS

respiratory chain complex IV (cellular component, GO:0045277)
- MT-CO2: part of, ISS

cytochrome-c oxidase activity (molecular function, GO:0004129)
- MT-CO2: enables, ISS; contributes to, ISS

Organism: Gerbilliscus robustus
